Organism: Homo sapiens
Source: Harmonizome dataset GO Cellular Component Annotations 2025
Set type: cellular component
Association: gene-cellular component associations from curated gene annotations
Measurement: association by literature curation

Genes (12):
- ANTXR1 (ANTXR cell adhesion molecule 1)
- ARF6 (ARF GTPase 6)
- DMD (dystrophin)
- GAP43 (growth associated protein 43)
- ITGA3 (integrin subunit alpha 3)
- ITGAV (integrin subunit alpha V)
- ITGB3 (integrin subunit beta 3)
- PALM (paralemmin)
- PDPN (podoplanin)
- SYNE2 (spectrin repeat containing nuclear envelope protein 2)
- TBC1D10C (TBC1 domain family member 10C)
- UTRN (utrophin)

Gene list: filopodium membrane
The portion of the plasma membrane surrounding a filopodium. (Gene Ontology, GO_0031527)
Link: http://amigo.geneontology.org/amigo/term/GO:0031527
